Gene list: hps1
Organism: Homo sapiens
Source: Harmonizome dataset GeneRIF Biological Term Annotations
Set type: biological term
Association: gene-biological term associations from literature-supported statements describing functions of genes
Measurement: association by literature curation
Hermansky-Pudlak syndrome 1. This gene encodes a protein that may play a role in organelle biogenesis associated with melanosomes, platelet dense granules, and lysosomes. The encoded protein is a component of three different protein complexes termed biogenesis of lysosome-related organelles complex (BLOC)-3, BLOC4, and BLOC5. Mutations in this gene are associated with Hermansky-Pudlak syndrome type 1. Multiple transcript variants encoding distinct isoforms have been identified for this gene; the full-length sequences of some of these have not been determined yet. [provided by RefSeq, Jul 2008] (NCBI Entrez Gene Database, 3257)

Genes (5):
HPS1, HPS3, HPS4, HPS5, LGALS3
